# transmembrane transporter activity

Organism: Pseudomonas aeruginosa PAO1
Source: Gene Ontology annotations
Aspect: molecular function
Further genes annotated only to more specific terms: 353
Evidence codes: IBA biological aspect of ancestor; IDA direct assay; IEA electronic annotation; IMP mutant phenotype

Enables the transfer of a substance, usually a specific substance or a group of related substances, from one side of a membrane to the other.

Genes annotated directly (2):
- PA4218 (transporter): enables, IDA PMID:21192796; IEA; IBA
- ampG (AmpG protein): enables, IMP PMID:20713660; IBA

Genes annotated directly: enables, IEA (154):
PA5378 PA2982 PA4194 potA2 PA5311 PA2431 PA1519 PA2269 exbD PA2210 PA3938 PA1340 exbD2 PA1507 putP PA5030 czcB PA2701 PA0875 PA1541 PA0220 hisM codB pcaT mexF
PA0206 aotM PA0030 PA1282 pvdR PA1144 rbsC PA2019 PA0157 PA0273 mexA ccmA spuF PA1682 PA1232 PA1194 PA2938 PA5530 PA3267 PA1257 PA1212 PA1436 PA2202 PA4187 PA3532
braD PA2341 nasA PA4719 PA3523 PA5155 PA4990 PA4911 PA0156 uraA mexD PA1819 czcA PA3926 PA2857 hasR PA1302 PA4804 PA0158 PA1435 PA3465 PA5544 tolR PA1270 PA4887
PA4136 PA3265 PA5096 PA5282 PA0786 mexB PA0241 PA1848 PA3676 narK2 PA0138 PA4193 PA0137 PA5388 PA5075 PA3305 mucK PA2203 PA1626 PA4375 PA3355 PA2527 arnE PA3573 PA2777
PA0326 PA0334 PA0539 PA2055 PA1569 PA1485 PA5154 PA2528 PA2500 PA1540 PA5103 PA1993 cbrA PA4912 PA3718 PA3837 mexI PA1341 arnF glpT PA0811 PA3522 PA0313 PA1316 PA0603
PA3893 PA0352 PA2526 braE narK1 PA4023 hisQ PA1908 PA3271 mexE mexC PA3236 PA3889 PA3677 PA3234 PA4374 arcD PA1147 PA1262 aotQ PA0013 PA1352 phuR PA1882 PA0166
mexH PA2018 PA1258 PA5219

Genes annotated directly: enables, IEA; IBA (80):
PA3892, oprM, fepG, PA4654, PA4096, PA2525, PA2933, PA2114, PA4355, opmQ, PA3749, PA5158, PA4011, PA5291, PA4126, PA0703, PA3773, PA2472, PA3336, PA5370, PA4903, oprN, PA3894, PA2914, citA,
PA1419, PA2589, PA1418, PA3137, PA0458, PA2073, PA2837, czcC, oprJ, PA0246, PA2006, PA4859, PA3303, PA1131, PA4707, PA3595, PA1313, PA1231, PA2262, PA3933, PA5160, PA5099, PA4343, PA3304, PA4029,
PA1236, PA2835, PA2092, PA4860, PA4072, opmD, betT1, PA3254, PA4113, pcaK, PA3521, PA1286, PA4233, PA4592, PA3467, PA0443, PA4144, fepD, opdE, PA3709, gpuP, PA2091, PA3538, PA2314, PA2214,
PA1108, PA5548, PA4900, PA0476, PA1238

Genes annotated directly: enables, IBA (42):
aroP1, aroP2, ftsE, gltP, modB, PA0029, PA0073, PA0103, PA0136, PA0322, PA1051, PA1497, PA1647, PA1650, PA1807, PA1809, PA2004, PA2041, PA2059, PA2061, PA2338, PA2340, PA2409, PA2430, PA2987,
PA3190, PA3264, PA3360, PA3597, PA3851, PA4064, PA4506, PA4593, PA4821, PA5168, PA5169, PA5216, PA5294, PA5468, PA5510, pstB, rbsA

Genes annotated directly: enables, IBA; IEA (7):
mtr, PA0885, PA0886, PA3780, PA3781, PA4594, pvdT

Identifier: GO:0022857
Parent terms: is a transporter activity
Child terms with annotated genes: amine transmembrane transporter activity (10); water transmembrane transporter activity (1); monoatomic ion transmembrane transporter activity (137); molybdate ion transmembrane transporter activity (2); antimonite transmembrane transporter activity (1); arsenite transmembrane transporter activity (1); chromate transmembrane transporter activity (1); nitrate transmembrane transporter activity (3); nitrite transmembrane transporter activity (2); carbohydrate transmembrane transporter activity (13); polyol transmembrane transporter activity (1); amino acid transmembrane transporter activity (59); polyamine transmembrane transporter activity (18); urea transmembrane transporter activity (1); nucleobase transmembrane transporter activity (8); choline transmembrane transporter activity (3); heme transmembrane transporter activity (7); 3-hydroxyphenyl propanoate transmembrane transporter activity (1); efflux transmembrane transporter activity (42); iron chelate transmembrane transporter activity (28); organophosphate ester transmembrane transporter activity (3); quaternary ammonium group transmembrane transporter activity (15); alcohol transmembrane transporter activity (1); nucleobase-containing compound transmembrane transporter activity (3); toxin transmembrane transporter activity (1); passive transmembrane transporter activity (66); active transmembrane transporter activity (216); macromolecule transmembrane transporter activity (21); oligopeptide transmembrane transporter activity (5); xenobiotic transmembrane transporter activity (20); carboxylic acid transmembrane transporter activity (51); modified amino acid transmembrane transporter activity (16); vitamin transmembrane transporter activity (3); lipid transmembrane transporter activity (12); carbohydrate derivative transmembrane transporter activity (9); sulfur compound transmembrane transporter activity (15); peptide transmembrane transporter activity (9)
